saccharopine dehydrogenase (NAD+, L-glutamate-forming) activity
Dictyostelium discoideum, Gene Ontology annotations

Catalysis of the reaction: L-saccharopine + H2O + NAD+ = L-glutamate + allysine + H+ + NADH.

Identifier: GO:0047131
Parent terms: is a saccharopine dehydrogenase activity
Aspect: molecular function
Evidence codes: ISS sequence or structural similarity

Genes annotated directly (1):
- aass (alanine dehydrogenase/PNT domain-containing protein): enables, ISS
